# mitochondrial DNA depletion syndrome 12b

Organism: Homo sapiens
Source: Alliance of Genome Resources disease annotations
Evidence codes: IAGP association of genotype and phenotype; IEA electronic annotation

A mitochondrial DNA depletion syndrome that is characterized by childhood onset of slowly progressive hypertrophic cardiomyopathy and generalized skeletal myopathy resulting in exercise intolerance, muscle weakness, and atrophy, and has material basis in autosomal recessive inheritance of homozygous or compound heterozygous mutation in the the solute carrier family 25 member 4 on chromosome 4q35.

Associated genes (4):
- SLC25A31 (solute carrier family 25 member 31): implicated via orthology, IEA based on PET9 (Sce)
- SLC25A6 (solute carrier family 25 member 6): implicated via orthology, IEA based on PET9 (Sce)
- SLC25A4 (solute carrier family 25 member 4): implicated, IAGP | implicated via orthology, IEA based on PET9 (Sce)
- SLC25A5 (solute carrier family 25 member 5): implicated via orthology, IEA based on PET9 (Sce)

Identifier: DOID:0080335
Synonyms: autosomal recessive mitochondrial DNA depletion syndrome-12B; mitochondrial DNA depletion syndrome 12B (cardiomyopathic type) AR; mitochondrial DNA depletion syndrome 12B (cardiomyopathic type), autosomal recessive; MTDPS12B
Parent terms: is a cardiomyopathy; is a autosomal recessive disease; is a mitochondrial DNA depletion syndrome; is a mitochondrial myopathy
